# EP400NL

Organism: Homo sapiens
Source: miEAA, NPInter mature

microRNAs (7):
- hsa-miR-18a-3p
- hsa-miR-18b-5p
- hsa-miR-190a-5p
- hsa-miR-190b-5p
- hsa-miR-22-3p
- hsa-miR-4735-5p
- hsa-miR-487b-3p
